# calcium-activated cation channel activity

Organism: Mus musculus
Source: Gene Ontology annotations
Aspect: molecular function
Evidence codes: IBA biological aspect of ancestor; IDA direct assay; IEA electronic annotation; IMP mutant phenotype; ISO sequence orthology; ISS sequence or structural similarity

Enables the transmembrane transfer of an inorganic cation by a channel that opens when a calcium cation has been bound by the channel complex or one of its constituent parts.

Genes annotated directly (15):
- Pkd1l3 (polycystic kidney disease 1 like 3): enables, IDA PMID:34381056
- Pkd2l1 (polycystic kidney disease 2-like 1): enables, ISS; IEA; ISO
- Catsper4 (cation channel, sperm associated 4): enables, IEA
- Tmem63a (transmembrane protein 63a): enables, IEA; IBA
- Calhm1 (calcium homeostasis modulator 1): enables, ISS; IEA; ISO
- Ano6 (anoctamin 6): enables, IDA PMID:23021219; IBA; IEA; ISO
- Ano10 (anoctamin 10): enables, IBA; IEA; ISO
- Ano1 (anoctamin 1, calcium activated chloride channel): enables, IEA; ISO
- Trpm5 (transient receptor potential cation channel, subfamily M, member 5): enables, IDA PMID:12842017; IDA PMID:14657398; IMP PMID:20194741; IBA; 2 more
- Catsper1 (cation channel, sperm associated 1): enables, IEA
- Tmem63b (transmembrane protein 63b): enables, IDA PMID:31243992; IEA; IBA; ISO
- Trpm4 (transient receptor potential cation channel, subfamily M, member 4): enables, IDA PMID:17188667; IDA PMID:29211714; IBA; ISO; 2 more
- Tmem63c (transmembrane protein 63c): enables, IEA; IBA; ISO
- Trpc3 (transient receptor potential cation channel, subfamily C, member 3): enables, ISO; IEA
- Catsper2 (cation channel, sperm associated 2): enables, IEA

Further genes annotated to more specific terms (11):
Tmem38a, Kcnk18, Kcnma1, Kcnmb3, Kcnn2, Kcnmb1, Kcnmb2, Kcnn1, Kcnmb4, Kcnn3, Kcnn4

Identifier: GO:0005227
Synonyms: calcium activated cation channel activity
Parent terms: is a monoatomic ion-gated channel activity; is a ligand-gated monoatomic cation channel activity
Child terms with annotated genes: calcium-activated potassium channel activity (12)
